Organism: Rattus norvegicus
Source: Gene Ontology annotations
Aspect: biological process
Evidence codes: ISO sequence orthology

Shown not to apply (1):
- Gfra2 (GDNF family receptor alpha 2)

Further genes annotated to more specific terms (123):
- Adipor1 (adiponectin receptor 1)
- Agap2 (ArfGAP with GTPase domain, ankyrin repeat and PH domain 2)
- Akr1b1 (aldo-keto reductase family 1 member B1)
- Bcl3 (BCL3, transcription coactivator)
- Calm1 (calmodulin 1)
- Calm2 (calmodulin 2)
- Calm3 (calmodulin 3)
- Camk2a (calcium/calmodulin-dependent protein kinase II alpha)
- Cav1 (caveolin 1)
- Ccl5 (C-C motif chemokine ligand 5)
- Cish (cytokine inducible SH2-containing protein)
- Clec12b (C-type lectin domain family 12, member B)
- Cntf (ciliary neurotrophic factor)
- Cpap (centrosome assembly and centriole elongation protein)
- Crlf2 (cytokine receptor-like factor 2)
- Crlf3 (cytokine receptor-like factor 3)
- Cxcl6 (C-X-C motif chemokine ligand 6)
- Cyp1b1 (cytochrome P450, family 1, subfamily b, polypeptide 1)
- Dab1 (DAB adaptor protein 1)
- Dot1l (DOT1 like histone lysine methyltransferase)
- Egf (epidermal growth factor)
- Elp2 (elongator acetyltransferase complex subunit 2)
- Ep300 (EP300 lysine acetyltransferase)
- Ephb2 (Eph receptor B2)
- Erbb4 (erb-b2 receptor tyrosine kinase 4)
- F2r (coagulation factor II (thrombin) receptor)
- Gbp7 (guanylate binding protein 7)
- Gfra2 (GDNF family receptor alpha 2)
- Ggnbp2 (gametogenetin binding protein 2)
- Gh1 (growth hormone 1)
- Ghr (growth hormone receptor)
- Hes1 (hes family bHLH transcription factor 1)
- Hes5 (hes family bHLH transcription factor 5)
- Hgs (hepatocyte growth factor-regulated tyrosine kinase substrate)
- Hmga2 (high mobility group AT-hook 2)
- Ifnar1 (interferon alpha and beta receptor subunit 1)
- Ifne (interferon, epsilon)
- Ifng (interferon gamma)
- Ifnl1 (interferon, lambda 1)
- Il10 (interleukin 10)
- Il10ra (interleukin 10 receptor subunit alpha)
- Il10rb (interleukin 10 receptor subunit beta)
- Il12a (interleukin 12A)
- Il12b (interleukin 12B)
- Il12rb1 (interleukin 12 receptor subunit beta 1)
- Il12rb2 (interleukin 12 receptor subunit beta 2)
- Il23a (interleukin 23 subunit alpha)
- Il23r (interleukin 23 receptor)
- Il4 (interleukin 4)
- Il5 (interleukin 5)
- Il6 (interleukin 6)
- Il7r (interleukin 7 receptor)
- Il9 (interleukin 9)
- Jak1 (Janus kinase 1)
- Jak2 (Janus kinase 2)
- Kit (KIT proto-oncogene receptor tyrosine kinase)
- Lep (leptin)
- Leprot (leptin receptor overlapping transcript)
- Lif (LIF, interleukin 6 family cytokine)
- Mgat5 (alpha-1,6-mannosylglycoprotein 6-beta-N-acetylglucosaminyltransferase)
- Mir125a (microRNA 125a)
- Mir125b1 (microRNA 125b-1)
- Mir125b2 (microRNA 125b-2)
- Mir146a (microRNA 146a)
- Mir221 (microRNA 221)
- Mir340 (microRNA 340)
- Mir340-2 (microRNA mir-340-2)
- Mir874 (microRNA 874)
- Mir9-1 (microRNA 9-1)
- Mir9-2 (microRNA 9-2)
- Mir9-3 (microRNA 9-3)
- Mir99a (microRNA 99a)
- Mirlet7c-1 (microRNA let-7c)
- Mirlet7c-2 (microRNA let-7a-3)
- Mst1 (macrophage stimulating 1)
- Neurod1 (neuronal differentiation 1)
- Nf2 (NF2, moesin-ezrin-radixin like (MERLIN) tumor suppressor)
- Nlk (nemo like kinase)
- Nmi (N-myc (and STAT) interactor)
- Notch1 (notch receptor 1)
- Pias1 (protein inhibitor of activated STAT, 1)
- Pias2 (protein inhibitor of activated STAT, 2)
- Pias3 (protein inhibitor of activated STAT, 3)
- Pias4 (protein inhibitor of activated STAT, 4)
- Pigu (phosphatidylinositol glycan anchor biosynthesis, class U)
- Pparg (peroxisome proliferator-activated receptor gamma)
- Prl (prolactin)
- Prl2a1 (prolactin family 2, subfamily A, member 1)
- Prl2b1 (prolactin family 2, subfamily B, member 1)
- Prl3b1 (prolactin family 3, subfamily B, member 1)
- Prl3c1 (prolactin family 3, subfamily C, member 1)
- Prl3d1l1 (prolactin family 3, subfamily D, member 1 like 1)
- Prl3d4 (prolactin family 3, subfamily D, member 4)
- Prl4a1 (prolactin family 4, subfamily A, member 1)
- Prl5a1 (prolactin family 5, subfamily A, member 1)
- Prl6a1 (prolactin family 6, subfamily A, member 1)
- Prl7a3 (prolactin family 7, subfamily A, member 3)
- Prl7b1 (prolactin family 7, subfamily B, member 1)
- Prl7c1 (prolactin family 7, subfamily c, member 1)
- Prl7d1 (prolactin family 7, subfamily D, member 1)
- Prl8a4 (prolactin family 8, subfamily A, member 4)
- Prl8a5 (prolactin family 8, subfamily A, member 5)
- Prl8a7 (prolactin family 8, subfamily A, member 7)
- Prl8a9 (prolactin family 8, subfamily A, member 9)
- Ptpn2 (protein tyrosine phosphatase, non-receptor type 2)
- Ptprc (protein tyrosine phosphatase, receptor type, C)
- Ptprd (protein tyrosine phosphatase, receptor type, D)
- Ptprt (protein tyrosine phosphatase, receptor type, T)
- Rac1 (Rac family small GTPase 1)
- Ret (ret proto-oncogene)
- Sac3d1 (SAC3 domain containing 1)
- Sh2b3 (SH2B adaptor protein 3)
- Socs1 (suppressor of cytokine signaling 1)
- Socs2 (suppressor of cytokine signaling 2)
- Socs3 (suppressor of cytokine signaling 3)
- Stra6
- Tbx1 (T-box transcription factor 1)
- Tgfb1 (transforming growth factor, beta 1)
- Tlr2 (toll-like receptor 2)
- Tslp (thymic stromal lymphopoietin)
- Usp1 (ubiquitin specific peptidase 1)
- Vhl (von Hippel-Lindau tumor suppressor)
- Wdr48 (WD repeat domain 48)

GO term: regulation of receptor signaling pathway via STAT
Any process that modulates the frequency, rate or extent of receptor signaling via STAT.
Identifier: GO:1904892
Synonyms: regulation of kinase activated-STAT cascade; regulation of kinase-STAT cascade; regulation of STAT signalling pathway
Parent terms: is a regulation of signal transduction
Regulates: regulates cell surface receptor signaling pathway via STAT
Child terms with annotated genes: regulation of receptor signaling pathway via JAK-STAT (98); negative regulation of receptor signaling pathway via STAT (42); positive regulation of receptor signaling pathway via STAT (73)
